Gene list: OVMANA
Species: Homo sapiens
Database: Harmonizome dataset Klijn et al., Nat. Biotechnol., 2015 Cell Line Gene Expression Profiles
Description: Human ovarian carcinoma cell line from clear cell adenocarcinoma. (BRENDA Tissue and Enzyme Source Ontology, BTO_0003500)
Set type: cell line
Association: gene-cell line associations by differential expression of gene across cell lines
Measurement: gene expression by RNA-seq

High expression (989):
SPSB2 MPHOSPH8 NAPSA SLC25A16 SLC39A10 ATP2C1 RRP9 TXNDC12 C12orf75 PTTG1IP MRPL33 DEPDC1B PKNOX1 CPD NRBP1 UXS1 DRAM1 TNFRSF10C PDCL3P4 GRIN3B GTF2E1 APLP2 RAB15 TMED5 TNFRSF6B
PTAFR GET4 MCU NID2 ASRGL1 CP CHRD ASIP PVR CGNL1 THOC3 SLC4A1AP ELOVL7 GPN1 MICU1 LMAN2 PPM1B COL4A4 NDUFAF7 RTEL1-TNFRSF6B CNIH4 ALCAM RPL13P5 RAB1A DNAJB13
PLEKHB2 SLC4A7 RIMKLB PSAT1 HMGN3-AS1 LPIN3 SLC60A1 POU5F1 ACVR1B SLC35F6 PEX13 CPM NR2C1 SLC7A2 LOC644762 VCAN TAF13 PAQR7 SSH2 DPY30 ZNF254 PPP1R3B RNF215 PPTC7 SAMD8
MTX2 LAMC1 MIER3 PRR29 KIAA0513 UBTD1 PPM1G DSTNP2 RAB42 ADCY9 SLC35F5 PTER AQP1 NDUFAF8 ZNF354A PLBD1 FBXO6 STK39 SUFU TMEM64 CERT1 CCDC134 KIF13B PTPRU NMU
HPS3 GRAMD2B SNX4 FSCN2 HS6ST1 MMRN2 LOC124685 CDC50A FBXO8 APOE LOC100128130 TMEM41B LITAF PECR TSN SLC25A30 EIF4E3 HP11026 SSC4D PFDN4 POLK NUDT15 VLDLR CDR2L WWC1
EFHC1 ZC3H7A RBAKDN RBKS ZNF853 ZNF784 ZDHHC7 CNPY2 ASTE1 FAM20A LARP7 TGFBR2 HERC3 TMEM101 ORC4 SLC3A1 TNFAIP1 SLC17A5 DRC10 CLINT1 SEMA4A STMN3 CEP44 RRAS2 FUT4
TNNT1 AP2A2 MTA3 DYNC2LI1 KLB EMP1 PAX8 ZHX3 SUPT7L NFKB2 IQCJ-SCHIP1 CDKN2AIP PORCN TXNDC9 SLC16A5 BRAP DMKN ZNHIT6 SCHIP1 ADAP2 POLM ITFG1 RAPGEF6 EFNA5 FAM107B
WASHC4 PRODH LYPLA2 WDR47 MSLN SLC26A2 CEBPZ SPON1 ENTPD5 ADAM17 BLOC1S2 OST4 ANKRD13C SLC35A3 EFHD2 ANKRD33B TMEM238 PTAR1 SUCLA2 PRKAB1 LY75-CD302 PLEKHA1 BICDL3P ADSS2 FEM1C
SLC49A3 S100A4 RPS27A ITGAV COX11 COL4A3 HLA-DMB ARFGEF2 GPX2 MZT2A MMP24 PHACTR2 SNRNP27 BATF2 RSPRY1 RNASET2 SLCO4A1 MIR4435-2HG SOCS4 COPS4 ZNF670 RPL24 PYGL TCN2 MIR4263
PARP14 KLHL13 ACAD11 NPHP3-ACAD11 BAX LCLAT1 LNPEP IFT56 HOOK1 PMS2P4 CLSTN1 SOCS3 HUS1 HMGN3 TM7SF3 NDUFA13 VEZT STAMBP IBTK LDAF1 PLAAT3 PARD6B CRYZ PDIA6 SLX9
COBLL1 PGAM2 SNORA31 M1AP NHLRC3 ZNF91 ANXA4 NPHP3-AS1 CARMIL1 FCHO2 STRN3 IGFBP7 CCDC175 MAP4K3 PPP2R3A FAS GRAMD1C DDX52 ZGRF1 PRKAG2 DCPH1 NCKAP1 LMTK3 TMCC1 RAPGEF3
AKAP19 GSTM3 SLCO4A1-AS1 CLIP4 MIR4701 PTPRJ NECTIN2 PTK6 IFIT1 MIR4426 FGF18 SLC16A4 RIPK2 LTB KCNC4 PSAP TNNC1 CD2AP CASTOR1 PLXND1 PRKCZ NOSTRIN NPR1 CAPZA2 ADCY5
MERTK GIPC1 CCNE1 ITGB2 CEBPD FLJ45513 IFI6 ZNF880 ZNF320 NRCAM WASL ARFGEF1 IL23A RANBP2 MFN1 OPHN1 HSPA12A GXYLT1 MFHAS1 PROCR PTRHD1 VPS41 LOC730081 TOB2 MGAT3
C5orf15 BOLA3 EPHX1 ZFYVE9 H19 JPT1 YIF1B EOLA2 LOC729162 SH3GL1 SLC25A41 ATP6V1B1 MFSD2A KCNK7 INPP4A GLDC SDF2 EPS8L1 UBA5 TM4SF1 BSX FLVCR1 MIGA1 GGT1 ALG12
AQP6 EMILIN3 ISG15 PDIA5 ACVR1 GPR62 SMIM11 A4GALT LINC01547 LAPTM4A PUS10 ZNF581 SLC17A7 GPX1 TMEM144 ZNF180 APOL1 FAM135A LDHB MECOM ENTPD1-AS1 MTF1 PSME1 ACMSD CTH
ANKMY2 BABAM2-AS1 MPC1 IKBIP VPS25 ENTPD7 ADCY6 EIPR1 OSBPL11 SIRAL1 ATP6V1C2 C10orf95 SBDS NBEA HAPLN3 TCEA1 PYM1 ZBTB11 CRPPA CFAP36 RASAL1 FAM161B GDF15 MANSC1 SHISAL2B
PLAAT4 AIF1L FBN1 RPS7 HELZ2 MTMR7 MARCHF7 LRP6 IVNS1ABP APOC1 PTPN11 DRC12 CA12 MRPS23 C19orf33 FNIP1 METTL5 PELI2 PARP9 BAIAP2-DT LOC407835 NIN TMEM39A POTEF ERMP1
MMD CWC25 STAT2 GALM CCDC148 VPS29 COLEC11 MOB1A WHAMM PEX3 EIF2AK2 EDEM2 RAB9A SPPL3 CLDN1 LOC100506257 SOWAHC PSMA6 NFKBIZ SCOC SUSD1 SNN HEXIM1 DNAJC15 TRIM5
NABP1 SLC30A6 TM2D3 KCMF1 TPTE2P5 ORAI1 SDHAP3 NDUFB4 MIR621 WASHC2C BAK1 PRKCI TTC7A RNF8 BCAM EEF1E1 OSBPL2 CD24 UBALD2 ERFE TNFSF9 RPL23P8 SCAF11 LGR4 PLD3
CELSR1 SUMF1 SAV1 G2E3 TSPAN10 PROSER2 ARMC7 APOM ITM2B HEXIM2 ARL1 SLC25A15 STAT1 DIP2B CFAP96 UNC50 ARID3A BAIAP2L2 ATP6V0E1 NSUN4 SLC4A11 CHCHD5 MDM2 NDRG4 SIRT1
UBE2G2 NT5C2 NBEAL1 GTPBP8 MRPS15 NEK10 GPX3 RBAK-RBAKDN DLL3 IRF9 NETO2 DDOST ACTR3 OSGIN2 IAH1 ZNF772 ANK1 IPO5P1 IFT172 BICD1 TSGA10 AKAP5 ZBTB11-AS1 CNNM3-DT TM2D1
LIMS1 ADAP1 ATP5MK RFK VTI1B GAPDH F11R BIN1 TMSB4X FBXW7 SLC30A1 PTPRH ZNF268 MYADM CDK17 RDH14 TWF1 GALE KTI12 GPAT3 APPL2 CFP SESTD1 TMEM139 BZW2
GNAI1 CYTH3 KRTCAP3 PRRG2 GMFB DRC1 PIGK NR2F6 BIK SMARCE1 SRP9 OTUD3 ALDH7A1 PREPL BAIAP2 MZT2B DISP1 LBH ATP6V1A SECTM1 ADGRF3 CYSTM1 SPRY1 THSD1 GNPTAB
GGNBP2 TMEM191A GCC2 ERP29 COQ2 CASS4 MST1 FARP1 SEMA4G STX3 PCYOX1 SMPDL3B ASPH IWS1 ABCG5 SEPTIN10 MT1F RDH10 MT-TN SPHK2 RAI14 PPIG ARPC3 CLMP RRM2B
PCBP4 NEDD8 RYR1 NPHP3 NFU1 AURKC S100A1 SLC6A6 B4GALT5 MFGE8 ZNF506 TBCK FAAHP1 STARD3NL VWA1 SYNE2 FAM174A OSGEPL1 BCL2L15 PRPF40A NACA2 MINDY2 FDXR PRDX1 TRIAP1
BIRC6 FCGRT TRIM78P MOB1B RTEL1 PSMA3 APOL2 TFG IL6R NDUFA12 TPI1 MGLL COX7A2L SLC8B1 SNORC TMBIM4 PGPEP1 SEMA6A GCNT2 ABHD11 FKBP1B ODC1 C19orf53 NOSIP MAGT1
RPS27L STAG3L4 NAB2 ZBTB10 RBMS1 RAB43 MIR762 INPP5A COMMD6 ALDH2 YIPF6 ASAP2 PRDX3 ZNF14 GINS3 RHPN2 ZNF124 FKBP10 SLC38A1 HSP90B3P NEDD8-MDP1 SUMO2 CPPED1 RPSA2 SYNE4
ZC3H15 LOC100294362 EEF1E1-BLOC1S5 SNX17 TICAM1 COX14 GOSR1 KCTD2 BST2 BFAR COL18A1 B4GALT1 FRMD8 C1S COQ6 RESF1 ADI1 SUGT1P3 XIAP TXNDC11 TOP1P1 GJD3 CNNM4 GLRX3 ADIPOR2
RASSF7 NR1H2 ZSCAN31 MOB3B PAQR5 DENR FAM53A RRAS TMEM120B TLE1 MBIP TRNP1 TMCC3 EPAS1 HM13 TMEM87B PACSIN2 CAPG TRPV4 C1orf122 WTIP MTIF2 MIR4737 DNMT3A CDK7
BLVRA GPER1 ZNF823 IFI35 SNX9 MEGF9 FOXN2 HAS3 CDKAL1 TMED2 KDELR3 ATP5MG SGPP1 DPM1 LMAN2L PRICKLE1 TBC1D8 SGK2 RPL19P12 MRPL51 LOC100132731 EDRF1 EXTL3 ZNF675 FA2H
SLC33A1 FBLIM1 RHOU RHOF THBS3 CNOT11 HIGD1A PSPH RPS21 EIF2AK3 STING1 MACROD2 FBXO27 ISCA2 PAFAH2 DUSP5 LAMTOR5 PLS1 IFI27 C12orf43 TCTN3 RPL31 PKP4 FTH1P3 AGRN
SNORA32 RGS14 TIGAR DAGLB ZNF726 SIPA1L2 PLCXD2 EPCAM VWA7 KIF9-AS1 GLS2 PLLP SNAPC1 LETM2 CHM PSMB5 JKAMP KIF21A TPD52L2 ATP5F1E COQ5 RAP1B MISO1 ZC3HAV1 RFTN2
ENO2 SH2B2 MX1 RGL3 GPR160 KAZN PSD DARS1 KCP TOGARAM2 OAS1 DHX58 HSP90B1 METRN B3GNT2 SNORD23 CDC42EP4 TTC5 C1orf53 B4GALT4 WDR91 HSPA8 ING2 TYW3 CHST7
NDFIP2 CLCF1 B4GALT7 MSTO1 LOC642441 METAP2 NOTCH3 PTPRS MCFD2 DCAF11 USP25 WDHD1 WSB1 STX7 TSLIG2 ATG101 TEAD2 RAB21 ARAP1-AS2 HSD17B14 TFDP2 SPINT2 SLC45A4 PARD3 DENND10P1
RPS6KA1 QPRT SEC62 NT5C1B-RDH14 PROSER2-AS1 POLH NCBP2 LOC100130331 FNDC3B ACER2 MMAA UGDH IMPA2 TMEM184B CYB5B TMSB10 TANC1 TNFRSF14 RFXANK TBCE LOC100093631 TOP1 B4GALNT3 C3 PSME2
RAB5C FTO-IT1 TMEM120A SLC25A45 RASGRP1 ATP5MC3 CTTNBP2NL AVPI1 STXBP4 SLC4A8 METTL25 ZNF780A TIMM50 ENTPD1 POTEKP LPCAT3 ABCC4 MIR4742 SPRY2 SLC60A2 COA5 PSMD8 NIFK NDUFS4 PLPPR3
HIF1A-AS2 SRSF9 GUCY2C HEBP1 TET1 TNFSF10 CAMLG TAF1B NCEH1 ANXA7 EEF1A1 ERLEC1 MXRA8 CHCHD10 HAT1 ARHGEF4 OGFOD3 PPHLN1 FNBP1L SERPINB9 CAMK2D FZD5 L2HGDH PRXL2B OAS2
TMPRSS5 FBXO2 MAP3K12 SLMO2-ATP5E SLC67A2 ZNF155 RPL23 NPAS2 TRIP10 YPEL5 PPP1R14B PFDN5 ZNF888 RAB4A RNF181 RNF144B RNF31 STK17B PSEN1 SFXN2 PTPN3 PIWIL4 WWC2 RBM44 ZNF75D
CDKL5 LDHD MGAT4A DTX3L DDX47 DENND5B WDSUB1 RNF213 LOC100506014 APBA1 PNPT1 CAMKMT NDUFA3 FGD4 ITGB1 ECH1 C12orf57 TUSC2 MRPL53 CCDC51 NECTIN3 ITCH PLEKHG2 TRAPPC13 DNAJC10
NUP35 CCR10 CCND3 GPRC5A CIMAP2 TMEM245 ARRB1 BCAS4 FGD6 PI4KAP1 SACK1E DYNC1I2 ENTPD3 ACSS2

Low expression (597):
USP19, HECA, IARS1, PGAP1, POLR2A, STARD5, POMT2, SF1, FUT8-AS1, VAMP2, MPV17, MFAP4, SRP14-DT, TMEM65, WDR31, EEIG2, TTLL5, SF3A2, CDHR2, RAVER1, TBC1D10B, FUT8, UQCRHL, DNAAF1, SLC16A13,
ANKRD44, PIM1, MARCHF3, CRAT, CTDNEP1, ODF2, BICRAL, HSD17B6, MIS12, ARL13A, TMEM209, WWP2, TIPIN, POFUT4, ITPR2, SUMF2, PRPF8, LOC100130357, ELOVL6, IL16, ZKSCAN3, UQCRH, LRRC41, NR2C2, TBC1D4,
ZNF286B, NXF1, RNF20, MRM3, LAGE3, DENND1A, SYCE1L, GATAD2B, TRAF1, CNTROB, VIPAS39, SYNE3, PELP1, NFIB, ZNF213, KIAA0825, LOC646778, ARHGAP26, PRRC2A, C21orf58, METAP1D, UBAP2, NSD1, ZC3H18, CCNK,
PCYOX1L, TRERF1, USP10, RMI1, DEDD, ANKH, LCMT2, ALKBH5, PAG1, DST, DHX38, MAPRE2, TOP3A, CBX2, SCIMP, CBLL1, MTLN, EBP, PRCC, EPM2A, FANCC, POLA1, GLCCI1, SLC39A8, AARS1,
NAV1, NOL8, GPR156, SART1, POLG, ATP6V0E2-AS1, C6orf89, RANBP9, BRD2, DNAH11, EHMT2, MTHFSD, KIF24, MT-ATP6, PDPR, SCAMP4, TMEM88, RBM33, MDC1, UBQLN1, MON1B, LOC440300, ATG2B, PREP, AANAT,
AARS2, PDK3, NFIA, TUT1, ZNF710, KLF12, SF3B3, MT-ATP8, BRD4, LOC642423, TCAP, MOB3A, PCOTH, ATP5F1D, IPO9, USP21, PRAF2, MIR3934, PATL2, ZNF23, CASP2, SLC43A1, SMIM19, SIN3A, HADH,
LOC100506127, EXOSC6, DDB1, DUBR, GLE1, CD99L2, SSRP1, AKIRIN2, HNRNPK, PIP5K1C, XPA, BAG6, UST, APEX2, MEN1, DDX11-AS1, SERINC4, GOLGA2P7, C5, NCBP1, MT-ND4L, MED10, WRAP53, ZNF142, NANS,
UAP1, CHML, FHOD1, PLCD4, MNT, SLC16A6, KIAA1549, JRK, NARF-IT1, SMG6, CIPC, SNORD37, TAF6, GK, ACSF3, FOXO3B, MIRLET7D, DDX39B, ATP6V1G2-DDX39B, ARMC5, TCAF1, FBXO9, ST3GAL5, UQCC2, ADORA2A-AS1,
DIPK1A, DDX24, GINS2, CD72, TP53TG5, MAPDA, CILK1, FAM110A, PTGER4, LINS1, PRR3, APTR, LINC01816, SLC25A27, NCOA6, FTCDNL1, METTL25B, GABPB1-AS1, ADAT1, FAM87B, ZBTB7A, TM4SF19, CORO7-PAM16, SLC29A3, INTS5,
ALOX12, DAXX, NUDT2, TNPO3, FKBP5, RBFA, PITPNC1, CAND2, ENPP1, DNAAF8, RBM23, UBL7, PRR14, PRPF3, USP22, STARD9, BEGAIN, TICRR, ADAM22, AHSA1, TONSL, STK11IP, AFG3L1P, ARHGAP11B, LOC100288637,
AURKB, DCP1A, ATXN2L, DCST1, RPA1, LARS1, MESP1, TESK2, DOT1L, FRMD5, DPAGT1, ELP5, FANCF, TAF4B, DARS2, RXRB, DRG2, CAPN11, MYB, RIOX1, RPRD2, GAREM1, ITGA9, CDC5L, CORO7,
NCBP3, NT5M, DAP, DCUN1D2, CYP2U1, GSTZ1, MARCKS, SPPL2B, FBRS, PRRC2C, RAPGEF4, RFWD3, CACNA1I, MYLK3, SRCAP, NAV2, CENPBD1P, POPDC2, HSPA6, FHL2, DAPK2, YWHAEP1, C1orf21, SEC16A, B4GALT6,
TBC1D31, SLC35D4, MT-ND5, ELAVL1, TTI1, MGC27345, TATDN2, MYBBP1A, CHSY1, PXYLP1, MBD3, KSR1, LOC100294033, FANCA, CPSF7, FTX, DDX59, TAF1C, ANKMY1, GLRX5, FZR1, LOC100506674, DHX33, TRIM16L, LCP1,
ZBTB12, GEMIN4, STRIP2, ZNF407-AS1, SYNGAP1, CNPPD1, CCNF, ALAD, SMCR8, TIAM1, SLC9A5, SLC31A2, LINC01144, LZTFL1, GLIPR2, PYGO2, DSN1, PSMG3-AS1, RBM14, HEATR4, CDK10, LOC283588, INCA1, CLYBL, DOCK11,
MTURN, CSTF2T, CSK, RADX, ANP32B, LOC100133331, ZNF35, MAZ, UCN, HLA-L, MMS22L, PRDM12, TMEM79, PFAS, MEPCE, VAC14, TSHZ1, SMPD3, MAP1LC3B2, DPH1, PKIB, PIGM, ING3, TRMT2B, TRRAP,
RBBP8, UBR2, CUL1, TRIM66, FYN, TBC1D13, RASD2, LOC100506458, POGZ, IGSF9, CDK14, LOC100134091, DHPS, PTPN13, SAMD15, NMB, LRSAM1, ZC3H14, NOTCH4, TLE4, GATM, ARID3C, CRACD, ZC3H3, SHMT1,
CDR2, RRM1, GNG4, PLCL2, GABPB1-IT1, SMARCC2, RBM48, CKAP5, PPARD, SLC35A4, CDCA7L, CACNA2D2, TUBB, EGR2, PPP3CA, ZNF367, DAZAP1, FABP5, LOC100287329, POLR1HASP, PTGR3, ARHGAP17, COPA, GOLM1, IFT122,
PAPOLA, ALKBH1, DTL, GORAB, BRD3, TNFSF12, CENPN, NFIX, NCOR1, IDH3A, TMOD2, TIPARP, RNASEH2A, SNRNP48, LRRC74BNL, SLC9A3-OT1, CCDC87, PSMD7, SCAF8, BCL2A1, EDC3, FAM20B, HNRNPUL2-BSCL2, BHLHE41, ASB16-AS1,
FOXN3, ZZEF1, MCF2L2, YLPM1, SPATA33, HNRNPUL2, SMC2, TRIM65, IL11RA, CEP128, DHODH, XRCC3, VASH1, LOC100506379, LOC100289092, HSP90AB1, TMEM8B, FRMD6-AS1, MRPL2, ERV3-1, SF3B2, ECPAS, VARS1, SECISBP2, DGCR8,
NLRP1, ELAPOR2, MTRF1, LURAP1L, ERI3, REPS1, RAD21, COQ4, ZSWIM1, KCTD3, HASPIN, RNF40, LRRC14, TCF3, DCAF13, LOC100507599, MED12L, MCM4, BEND7, SLC9A3, CCDC86, CDT1, SRI, DIS3L, TNFRSF11A,
FRG1BP, UBR7, LOC100130157, TOMM34, DGKZ, DICER1-AS1, TMEM220, PARP1, SH3BP5, IFI27L1, ERCC6L2-AS1, ABCA5, WHAMMP1, RSBN1L, OLFML2A, MAP2K5, LOC100505932, SGTA, INPP5K, RABEP1, BCL2, ZC3H4, PAXIP1, CEP41, IDH2,
ZNF839, AP3D1, ZNF608, ATG13, PPIL2, SRSF6, ASB16, TSPYL4, SRR, SNORD118, C8orf33, GNG3, SPTBN2, MAPK7, LOC100288152, TRIM24, PLIN2, G6PD, COQ8A, ZBED8, PPP1R11, CARF, SHLD1, CCDC69, NRF1,
TLN1, ABCF1, INCENP, PPP4R3A, FANCI, ZNF609, METRNL, PPP3CA-DT, WWOX, IST1, MACIR, ADAMTS6, PFKFB1, PRKDC, SENP3, DVL2, MCM7, RUNDC3B, ZNF213-AS1, UBAP2L, POLE3, DIS3L2, CDC25C, STAMBPL1, HNRNPU,
CEP85L, NAPRT, MT-ND6, NOL6, PSCA, LOC646719, ZNF318, LOC93622, DPH7, CIRBP-AS1, WHR1, NEIL3, ARHGEF1, RNF39, LOC100133315, TNKS2-DT, INTS14, ZNF282, SNHG10, CINP, GTF3C5, DDX19A
